Tetraplegia/tetraparesis
Homo sapiens, Human Phenotype Ontology gene annotations

Loss of strength in all four limbs. Tetraplegia refers to a complete loss of strength, whereas Tetraparesis refers to an incomplete loss of strength.

Identifier: HP:0030182
Parent terms: is a Weakness due to upper motor neuron dysfunction
Child terms with annotated genes: Tetraparesis (138); Tetraplegia (52)

Genes with this phenotype in their diseases (1):
- SELENOI (selenoprotein I): Autosomal recessive complex spastic paraplegia due to Kennedy pathway dysfunction (ORPHA:506353, occasional)

Further genes annotated to more specific terms (177):
ARFGEF2 PSEN1 MT-ATP6 ALG3 FAR1 TBK1 SQSTM1 EIF4A2 SLC35A2 PSAT1 NUP62 SOD1 TXNRD2 PRUNE1 PIGA LIMS2 CARS2 LYRM7 GSS STAMBP SMC1A NAA60 TNR NIT1 GBE1
NFU1 SCN2A UGP2 FBLN1 SARDH MRM2 TACO1 ARSA PLP1 FGFR1 ATP1A2 MT-TL2 SDHA ERLIN2 NEXMIF PRF1 OPA1 TARDBP CACNA1S MED16 GTPBP2 AHDC1 ATPAF2 DPYD GALC
ADAR BCAP31 PTPMT1 POLG NEK1 LRP4 ATP5F1E GUF1 GTPBP1 GM2A SLC18A2 MC2R VCP DNM1L NNT MFSD2A NDUFA8 BUB1B AFF3 KCNJ18 TNFRSF11A LSM7 GJA1 STXBP1 LIPT1
ATP6V1A CACNA1A EIF2S3 PAFAH1B1 ELFN1 AGTPBP1 TMEM63B ATP5PO NOTCH3 C9orf72 HIVEP2 UCHL1 RANBP2 PRDM8 EXOSC8 BCAS3 SNAPC4 SOX4 ATP1A3 POLR3K TFG NUP54 INPP4A L2HGDH SDHAF1
RERE PPOX ESAM REEP1 FDXR LMNB1 GTF3C3 PLA2G6 FA2H LMX1B MRAP CHCHD10 ARHGEF15 MT-ATP8 EEFSEC PNKP SLC19A3 ARX UNC13A PSAP NDUFS3 RRP12 AUH SLC1A3 EARS2
PNP NMNAT1 SLC1A2 FUS SDHB IFIH1 KCNQ2 GABRA3 TMEM222 BSCL2 COL4A2 TRAPPC4 ALDH18A1 CRELD1 HSD17B10 ATP5F1D SLC2A1 RNU7-1 GAD1 RHOBTB2 WDR62 TUBB2B NAXE THAP11 ABCD1
PDHX AASS KCNJ6 COA8 HINT1 MOCS1 PHACTR1 CA2 ALS2 NADK2 AIFM1 SDHD TBCD ATP5F1A COL4A1 APOE TBCE LIPT2 TRAPPC2L DOLK KCNT1 SLC25A10 KRAS DYM ATP5MK
STAR PRPS1
